ADIPOR1P2
Homo sapiens, miEAA, NPInter mature

microRNAs (8):
hsa-miR-125b-5p, hsa-miR-4319, hsa-miR-362-5p, hsa-miR-6866-3p, hsa-miR-188-3p, hsa-miR-34c-5p, hsa-miR-582-3p, hsa-miR-125a-3p
